# Adenylate cyclase activating pathway

Organism: Rattus norvegicus
Source: Reactome, Enrichment Map gene sets
Note: members projected from human orthologs

Genes (10):
Adcy1, Adcy2, Adcy3, Adcy4, Adcy5, Adcy6, Adcy7, Adcy8, Adcy9, Gnal

Identifier: R-RNO-170660.1
